Meckel's cartilage (part 1 of 2)
Danio rerio, ZFIN single-gene phenotypes, by affected structure or process

Meckel's cartilage is the bilaterally paired, rod-like, cartilaginous ventral component of the lower jaw, or ventral mandibular arch. It is typically resorbed in adults.

Identifier: ZFA:0001205
Synonyms: ventral mandibular cartilage
Parent terms: is a pharyngeal arch cartilage; part of ventral mandibular arch
Child terms with annotated genes: retroarticular  process (1); coronoid process (1)
Aspect: zebrafish anatomy

Genes whose perturbation gives this phenotype (311):
- acsl4b: (decreased size) ba2Tg + MO1-acsl4b ZDB-PUB-180929-4; (decreased size) y1Tg + MO1-acsl4b ZDB-PUB-180929-4
- acvr2aa: (fused with palatoquadrate cartilage) WT + MO1-acvr2aa ZDB-PUB-050701-3; (structure) WT + MO1-acvr2aa ZDB-PUB-050701-3
- alcama: (bent) WT + MO4-alcama ZDB-PUB-101122-3; (fused with palatoquadrate cartilage) WT + MO4-alcama ZDB-PUB-101122-3; (protruding) WT + MO4-alcama ZDB-PUB-101122-3
- aldh1a2: (absent) ba2Tg + MO8-aldh1a2 ZDB-PUB-170214-1; (decreased size) aldh1a2<i26/i26> ZDB-PUB-011002-4
- aldh1l1: (morphology) WT + MO2-aldh1l1 ZDB-PUB-140513-121
- alx1: (decreased size) alx1<uw2016/uw2016> (NHGRI-1) ZDB-PUB-201002-21; (absent) WT + MO1-alx1 ZDB-PUB-121019-16
- arhgef38: (hypoplastic) WT + CRISPR1-arhgef38 + CRISPR2-arhgef38 ZDB-PUB-221210-9
- atg13: (decreased distribution) atg13<fci500/fci500> ZDB-PUB-211029-5; (hypertrophic chondrocyte increased amount) atg13<fci500/fci500>; hu5910Tg ZDB-PUB-211029-5; (hypertrophic chondrocyte increased distribution) atg13<fci500/fci500>; hu5910Tg ZDB-PUB-211029-5
- atg7: (decreased length) atg7<sa14768/sa14768> (AB) ZDB-PUB-240322-2
- auts2a: (decreased distance ceratohyal cartilage) WT + MO4-auts2a ZDB-PUB-130131-8; (decreased distance ceratohyal cartilage) WT + MO3-auts2a ZDB-PUB-130131-8
- b3gat3: (chondrocyte disorganized) b3gat3<hi307Tg/hi307Tg> ZDB-PUB-110110-31; (structure) b3gat3<hi307Tg/hi307Tg> ZDB-PUB-110110-31
- b4galt7: (shape) AB + MO2-b4galt7 ZDB-PUB-191223-18
- bap1: (morphology) AB + MO1-bap1 ZDB-PUB-170430-8
- barx1: (decreased size) barx1<fh331/fh331> ZDB-PUB-160409-4; (malformed) barx1<fh330/fh330> ZDB-PUB-130703-13; (cartilage tissue decreased amount) barx1<fh330/fh330> ZDB-PUB-130703-13; 2 more
- bicra: (shortened) bicra<b1404/b1404> ZDB-PUB-201125-8
- bil: (decreased size) bil<m429/m429> (AB) ZDB-PUB-970210-31
- bmp2b: (decreased size) WT + MO2-bmp2b ZDB-PUB-160501-3
- brk: (bent) brk<m452/m452> (AB) ZDB-PUB-970210-31
- brpf1: (shape) brpf1<b943/b943> ZDB-PUB-080515-4; (shape) brpf1<t25114/t25114> ZDB-PUB-080515-4; (shape) brpf1<t20002/t20002> ZDB-PUB-080515-4; 1 more
- cacna1c: (chondrocyte decreased size) WT + MO1-cacna1c + MO2-cacna1c ZDB-PUB-130412-15
- cad: (shortened) cad<sl23/sl23>; sl1Tg ZDB-PUB-140113-22
- camk1da: (hypoplastic) WT + MO1-camk1da ZDB-PUB-131112-5
- capzb: (hypoplastic) capzb<hi1858bTg/hi1858bTg> ZDB-PUB-160114-5
- caspa: (deformed) WT + MO1-caspa ZDB-PUB-030117-3; (decreased thickness) WT + MO1-caspa ZDB-PUB-030117-3
- ccn2a (cellular communication network factor 2a): (deformed) WT + CRISPR10-ccn2a + CRISPR11-ccn2a ZDB-PUB-241107-10; (absence of anatomical entity) AB + MO4-ccn2a ZDB-PUB-241018-11
- cep55l: (anterior-posterior axis decreased distance ceratohyal cartilage) cep55l<uy25/uy25> ZDB-PUB-190801-24
- cfdp1: (morphology) AB + MO1-cfdp1 ZDB-PUB-171107-6
- chd7: (absent) ba2Tg + MO8-chd7 ZDB-PUB-160716-5; (increased distribution) chd7<iaf17/iaf17> ZDB-PUB-240314-5; (decreased distribution) chd7<iaf17/iaf17> ZDB-PUB-240314-5; 1 more
- chn: (absent) chn<b146> (AB) ZDB-PUB-961014-987
- clcn7: (increased distance ceratohyal cartilage) AB + MO1-clcn7 ZDB-PUB-190315-5
- cnbpa: (aplastic) WT + MO1-cnbpa ZDB-PUB-070513-1; (deformed) WT + MO1-cnbpa ZDB-PUB-111027-14; (deformed) WT + MO2-cnbpa ZDB-PUB-111027-14
- cobll1b: (hypoplastic) WT + CRISPR1-cobll1b + CRISPR3-cobll1b ZDB-PUB-221210-9; (bent) WT + CRISPR1-cobll1b + CRISPR3-cobll1b ZDB-PUB-221210-9; (decreased size) WT + CRISPR1-cobll1b + CRISPR3-cobll1b ZDB-PUB-221210-9
- col11a1a: (decreased size) AB + MO1-col11a1a ZDB-PUB-200904-1; (decreased distance ceratohyal cartilage) y1Tg + MO1-col11a1a ZDB-PUB-221025-15; (osteoblast disorganized) b1212Tg + MO1-col11a1a ZDB-PUB-221025-15; 3 more
- col11a1b: (decreased size) AB + MO1-col11a1b ZDB-PUB-200904-1
- col11a2: (chondrocyte hypertrophic) col11a2<sa18324/sa18324> ZDB-PUB-180927-4; (chondrocyte morphology) col11a2<sa18324/sa18324> ZDB-PUB-180927-4; (decreased size) WT + MO1-col11a2 ZDB-PUB-090731-13; 3 more
- colec11: (decreased length) WT + MO1-colec11 + MO2-colec11 ZDB-PUB-110131-7
- coro1ca: (fused with ceratohyal cartilage) hu5910Tg + MO1-coro1ca ZDB-PUB-140731-3
- creb3l2: (decreased length) creb3l2<m662/m662> (AB) ZDB-PUB-110713-27; (decreased length) WT + MO2-creb3l2 ZDB-PUB-110713-27; (malformed) WT + MO2-creb3l2 ZDB-PUB-110713-27; 2 more
- crispld2: (malformed) WT + MO1-crispld2 ZDB-PUB-120815-13; (malformed) WT + MO2-crispld2 ZDB-PUB-120815-13
- csnk1a1: (decreased length) csnk1a1<hi2069Tg/hi2069Tg> ZDB-PUB-060616-39; (decreased length) csnk1a1<hi1002Tg/hi1002Tg> ZDB-PUB-040708-1
- cspg4: (hypoplastic) AB + MO1-cspg4 ZDB-PUB-200403-244
- cygb1: (decreased size) cygb1<sud20/sud20> (RW) ZDB-PUB-201229-21; (decreased size) RW + MO1-cygb1 ZDB-PUB-201229-21
- cyld: (morphology) AB + MO1-cyld ZDB-PUB-170430-8
- cyld2 (cylindromatosis (turban tumor syndrome) 2): (morphology) AB + MO1-cyld2 ZDB-PUB-170430-8
- cyp26b1: (aplastic) WT + MO3-cyp26b1 ZDB-PUB-070711-40; (medial region malformed) cyp26b1<b1024/b1024> ZDB-PUB-171212-10
- dcaf7: (decreased size) WT + MO1-dcaf7 ZDB-PUB-060616-39; (aplastic) dcaf7<hi3812Tg/hi3812Tg> + MO1-dcaf7 ZDB-PUB-060616-39; (aplastic/hypoplastic) dcaf7<hi3812Tg/hi3812Tg> ZDB-PUB-130201-25; 2 more
- dchs2: (cartilage development disrupted) ir1040Tg + MO1-dchs2 (AB) ZDB-PUB-141024-1; (cartilage development disrupted) ir1040Tg + MO2-dchs2 (AB) ZDB-PUB-141024-1
- dcn: (decreased length) WT + MO2-dcn ZDB-PUB-090217-33
- ddrgk1: (morphology) WT + MO1-ddrgk1 ZDB-PUB-170307-5; (decreased length) WT + MO1-ddrgk1 ZDB-PUB-170307-5
- def6a: (decreased length) WT + MO2-def6a ZDB-PUB-111115-2; (shape) WT + MO2-def6a ZDB-PUB-111115-2
- deg: (mislocalised ventrally) deg<m412/m412> (AB) ZDB-PUB-970210-31
- dicer1: (decreased length) dicer1<sa9205/sa9205> ZDB-PUB-190308-12
- disc1: (malformed) WT + MO3-disc1 ZDB-PUB-110921-39; (decreased size) WT + MO1-disc1 ZDB-PUB-081114-9
- dlx1a: (deformed) WT + MO1-dlx1a ZDB-PUB-071227-20; (malformed) dlx1a<ot500/ot500> ZDB-PUB-231002-152
- dlx2a: (malformed) dlx2a<ot501/ot501> ZDB-PUB-231002-152; (deformed) WT + MO2-dlx2a ZDB-PUB-071227-20
- dlx4b: (deformed) WT + MO2-dlx4b + MO3-dlx4b ZDB-PUB-150509-4; (decreased distance ceratohyal cartilage) WT + MO2-dlx4b + MO3-dlx4b ZDB-PUB-150509-4; (decreased width) WT + MO2-dlx4b + MO3-dlx4b ZDB-PUB-150509-4
- dlx5a: (malformed) dlx5a<ot502/ot502> ZDB-PUB-231002-152
- dlx6a (distal-less homeobox 6a): (malformed) dlx6a<ot503/ot503> ZDB-PUB-231002-152
- dmrt2b: (decreased size) TU + MO3-dmrt2b ZDB-PUB-181021-1; (morphology) TU + MO3-dmrt2b ZDB-PUB-181021-1; (morphology) dmrt2b<ioz21/ioz21> (TU) ZDB-PUB-181021-1; 1 more
- doo: (mislocalised ventrally) doo<m239/m239> (AB) ZDB-PUB-970210-31
- ece1: (decreased size) WT + MO2-ece1 + MO4-tp53 ZDB-PUB-170122-1; (curved ventral) WT + MO2-ece1 + MO4-tp53 ZDB-PUB-170122-1; (fused with Meckel's cartilage) WT + MO1-ece1 + MO4-tp53 ZDB-PUB-170122-1; 2 more
- edn1: (absent) edn1<tf216b/tf216b> (TU) ZDB-PUB-180124-2; (aplastic) edn1<tf216b/tf216b> ZDB-PUB-970210-30; (decreased size) edn1<tf216b/tf216b> ZDB-PUB-970210-30; 17 more
- ednrab: (fused with ceratohyal cartilage) WT + MO1-ednrab ZDB-PUB-061229-1; (ventral region fused with palatoquadrate cartilage dorsal region) WT + MO1-ednrab ZDB-PUB-061229-1
- efemp1: (decreased distance palatoquadrate cartilage) efemp1<ulg074/ulg074> (AB) ZDB-PUB-240111-10
- eftud2: (malformed) WT + TALEN2-eftud2 + TALEN3-eftud2 + TALEN4-eftud2 ZDB-PUB-191207-1
- egf: (hypoplastic) WT + MO1-egf ZDB-PUB-140102-11; (aplastic) WT + MO1-egf ZDB-PUB-140102-11
- egr1: (hypoplastic) WT + MO4-egr1 ZDB-PUB-121206-47; (hypoplastic) WT + MO3-egr1 ZDB-PUB-121206-47
- eif3ea (eukaryotic translation initiation factor 3, subunit E, a): (malformed) WT + MO1-eif3ea ZDB-PUB-071001-14; (malformed) eif3ea<hi2470Tg/hi2470Tg> ZDB-PUB-071001-14
- eif3f: (morphology) AB + MO1-eif3f ZDB-PUB-170430-8
- enpp2: (deformed) AB + MO1-enpp2 ZDB-PUB-160324-4; (chondrocyte disorganized) zf678Tg + MO2-enpp2 ZDB-PUB-160324-4; (chondrocyte increased variability of size) zf678Tg + MO2-enpp2 ZDB-PUB-160324-4; 3 more
- erbb3b: (shortened) AB + MO2-erbb3b ZDB-PUB-231128-3
- esr1: (absence of anatomical entity) esr1<ulg078/ulg078> (AB) ZDB-PUB-240820-6; (decreased size) esr1<ulg078/ulg078> (AB) ZDB-PUB-240820-6
- esr2a: (stubby) WT + MO2-esr2a ZDB-PUB-110110-11
- ewsr1a: (chondrocyte disorganized) ewsr1a<zm00260171Tg/zm00260171Tg> ZDB-PUB-150127-10; (chondrocyte decreased size) ewsr1a<zm00260171Tg/zm00260171Tg> ZDB-PUB-150127-10; (chondrocyte increased amount) ewsr1a<zm00260171Tg/zm00260171Tg> ZDB-PUB-150127-10; 2 more
- exosc9: (decreased distance ceratohyal bone) exosc9<cu202/cu202> ZDB-PUB-200613-4
- ext2: (increased size) ext2<to273b/to273b> ZDB-PUB-080728-16; (decreased length) ext2<tw25e/tw25e>; y1Tg ZDB-PUB-120809-5; (anterior side decreased distance ceratohyal cartilage posterior side) ext2<tw25e/tw25e>; y1Tg ZDB-PUB-120809-5; 1 more
- faf1: (mislocalised ventrally) WT + MO2-faf1 ZDB-PUB-110214-3; (mislocalised ventrally) WT + MO1-faf1 ZDB-PUB-110214-3
- fam50a: (deformed) WT + MO1-fam50a ZDB-PUB-200728-5
- fat3a: (cartilage development disrupted) ir1040Tg + MO1-fat3a (AB) ZDB-PUB-141024-1; (cartilage development disrupted) ir1040Tg + MO2-fat3a (AB) ZDB-PUB-141024-1
- fer: (malformed) ba2Tg + MO2-fer ZDB-PUB-140904-3; (malformed) WT + MO2-fer ZDB-PUB-140904-3; (malformed) WT + MO1-fer + MO2-fer ZDB-PUB-140904-3; 1 more
- fgf10a: (shape) AB + MO3-fgf10a ZDB-PUB-111027-51
- fgf8a (fibroblast growth factor 8a): (decreased length) fgf8a<ti282a/ti282a> ZDB-PUB-190902-20; (decreased length) fgf8a<ti282a/+> ZDB-PUB-190902-20
- fgfr3: (columnar chondrocyte disorganized) fgfr3<zf3389/zf3389> (AB) ZDB-PUB-200710-20; (chondrocyte hypertrophic) fgfr3<zf3389/zf3389> (AB) ZDB-PUB-200710-20; (chondrocyte irregular spatial pattern) fgfr3<zf3389/zf3389> (AB) ZDB-PUB-200710-20; 3 more
- fgfrl1a: (shape) WT + MO1-fgfrl1a ZDB-PUB-061020-7
- fmr1: (increased angle to whole organism anterior-posterior axis) WT + MO1-fmr1 + MO2-fmr1 ZDB-PUB-061031-11; (decreased length) WT + MO1-fmr1 + MO2-fmr1 ZDB-PUB-061031-11; (increased width) WT + MO1-fmr1 + MO2-fmr1 ZDB-PUB-061031-11
- fn1a: (decreased length) fn1a<kt259/kt259> ZDB-PUB-130904-3
- fosab (Fos proto-oncogene, AP-1 transcription factor subunit b): (decreased size) WT + MO2-fosab ZDB-PUB-230904-62; (decreased size) WT + CRISPR1-fosab + CRISPR2-fosab ZDB-PUB-230904-62
- foxd3: (mislocalised ventrally) WT + MO2-foxd3 + MO3-foxd3 ZDB-PUB-061020-11; (mislocalised ventrally) foxd3<m188/m188> (AB) ZDB-PUB-970210-31; (mislocalised ventrally) foxd3<zdf10/+>; foxd3<m188/+> ZDB-PUB-061020-11; 2 more
- foxe1: (decreased length) WT + MO1-foxe1 ZDB-PUB-090616-16
- foxi1: (mislocalised ventrally) foxi1<m809/m809> ZDB-PUB-990416-2
- fras1: (fused with palatoquadrate cartilage) fras1<te262d/te262d> (AB) ZDB-PUB-160608-1
- frk: (morphology) WT + MO1-frk + MO2-frk ZDB-PUB-220908-8
- frzb: (aplastic) zf393Tg + MO3-frzb ZDB-PUB-130710-93
- fscn1a: (absent) fscn1a<zd1011/zd1011> ZDB-PUB-150122-3
- ftt: (decreased size) ftt<tft9/+> ZDB-PUB-160229-5; (decreased size) ftt<tft9/tft9> ZDB-PUB-160229-5
- furina: (fused with palatoquadrate cartilage) furina<b963/b963> ZDB-PUB-060517-6; (fused with palatoquadrate cartilage) furina<td204e/td204e> ZDB-PUB-101122-3; (fused with palatoquadrate cartilage) furina<td204e/td204e> ZDB-PUB-060517-6; 5 more
- fxn (frataxin): (split) WT + MO1-fxn ZDB-PUB-250109-59
- fxyd6: (deformed) WT + MO1-fxyd6 ZDB-PUB-070614-15
- fzd6: (structure) WT + MO2-fzd6 ZDB-PUB-151006-8; (structure) WT + MO3-fzd6 ZDB-PUB-151006-8
- fzd7a: (aplastic) zf393Tg + MO2-fzd7a ZDB-PUB-130710-93
- gad1b: (decreased length) WIK + MO1-gad1b ZDB-PUB-180913-8; (chondrocyte mislocalised) WIK + MO1-gad1b ZDB-PUB-180913-8; (chondrocyte crowded) WIK + MO1-gad1b ZDB-PUB-180913-8; 1 more
- gcm2: (mislocalised ventrally) WT + MO5-gcm2 ZDB-PUB-040826-7
- gldc: (morphology) WT + MO1-gldc + MO2-gldc ZDB-PUB-221224-9
- gnptab: (chondrocyte increased amount) y1Tg + MO1-gnptab ZDB-PUB-150926-4; (chondrocyte decreased amount) y1Tg + MO1-gnptab ZDB-PUB-150926-4; (chondrocyte increased amount) hu5910Tg + MO1-gnptab ZDB-PUB-150926-4; 9 more
- gon4lb (gon-4 like b): (increased angle to Meckel's cartilage) RW + MO1-gon4lb ZDB-PUB-241106-8
- gpatch3: (dysplastic) TU + MO1-gpatch3 ZDB-PUB-170412-5
- gpc4: (shortened) gpc4<hi1688Tg/hi1688Tg> ZDB-PUB-161203-3; (cartilage morphogenesis process quality) gpc4<hi1688Tg/hi1688Tg>; ir937Tg ZDB-PUB-161203-3; (chondrocyte morphology) gpc4<hi1688Tg/hi1688Tg>; ir937Tg ZDB-PUB-161203-3; 8 more
- grhl3: (hypoplastic) WT + MO2-grhl3 ZDB-PUB-140611-1
- hai: (mislocalised dorsally) hai<m114/m114> (AB) ZDB-PUB-970210-31
- hand2: (decreased length) hand2<c99/c99> (AB) ZDB-PUB-100625-26
- hcfc1b: (malformed) WT + MO1-hcfc1b + MO4-tp53 ZDB-PUB-141005-7; (shortened) WT + MO1-hcfc1b + MO4-tp53 ZDB-PUB-141005-7
- hdac1: (absent) y1Tg + MO1-hdac1 ZDB-PUB-040920-6; (absent) hdac1<hi1618Tg/hi1618Tg> ZDB-PUB-040920-6
- hmgcrb: (morphology) hmgcrb<s617/s617> ZDB-PUB-160805-4
- hmgcs1: (truncated) hmgcs1<vu57/vu57> ZDB-PUB-170708-5; (decreased amount) hmgcs1<vu57/vu57>; vu234Tg ZDB-PUB-170708-5; (absent) hmgcs1<vu57/vu57> ZDB-PUB-201120-145
- hot: (mislocalised ventrally) hot<tl20b/tl20b> ZDB-PUB-970210-30; (mislocalised ventrally) hot<tv49b/tv49b> ZDB-PUB-970210-30; (mislocalised ventrally) hot<tq213d/tq213d> ZDB-PUB-970210-30; 2 more
- hspa8 (heat shock protein 8): (deformed) WT + MO1-hspa8 ZDB-PUB-070614-15
- hspg2 (heparan sulfate proteoglycan 2): (distance palatoquadrate arch) AB + MO4-hspg2 ZDB-PUB-210309-5
- ids: (decreased size) AB + MO1-ids ZDB-PUB-201025-1; (deformed) WT + MO1-ids ZDB-PUB-090921-29
- ift172: (hypoplastic) WT + MO2-ift172 ZDB-PUB-131119-25
- ift52: (decreased distance pharyngeal arch 2) ift52<ii003/ii003>; hu5910Tg ZDB-PUB-190507-5
- ift80: (hypoplastic) WT + MO1-ift80 ZDB-PUB-131119-25
- ihha: (osteoblast decreased amount) ihha<hu2131/hu2131> ZDB-PUB-091120-45; (osteoblast decreased amount) ihha<hu2131/hu2131>; zf132Tg ZDB-PUB-091120-45
- ip6k2a: (decreased length) WT + MO3-ip6k2a ZDB-PUB-101101-11
- irx7 (iroquois homeobox 7): (fused with ceratohyal bone) irx7<el540/el540> ZDB-PUB-210803-8; (absent) irx7<el540/el540> ZDB-PUB-210803-8
- itga8: (fused with palatoquadrate cartilage) itga8<oz6/+>; itga8<b1161/+> ZDB-PUB-160608-1; (fused with palatoquadrate cartilage) itga8<oz6/+>; itga8<oz7/+> (AB) ZDB-PUB-160608-1; (fused with palatoquadrate cartilage) itga8<oz7/oz7> (AB) ZDB-PUB-160608-1; 2 more
- itpr1b: (bone mineralization decreased process quality) WT + MO3-itpr1b ZDB-PUB-210323-7; (bone mineralization decreased process quality) WT + MO4-itpr1b ZDB-PUB-210323-7
- jag1a: (decreased size) WT + MO4-jag1a ZDB-PUB-121005-12
- jag1b: (decreased size) WT + MO3-jag1b ZDB-PUB-121005-12
- josd2: (morphology) AB + MO1-josd2 ZDB-PUB-170430-8
- kat2a: (decreased amount) kat2a<co1007/co1007> (AB) ZDB-PUB-181115-3; (decreased length) kat2a<co1007/co1007> (AB) ZDB-PUB-181115-3
- kat2b (lysine acetyltransferase 2B): (decreased length) kat2b<co1008/co1008> (AB) ZDB-PUB-181115-3; (decreased amount) kat2b<co1008/co1008> (AB) ZDB-PUB-181115-3
- kdm6a: (hypoplastic) WT + MO1-kdm6a ZDB-PUB-130207-17; (decreased distance ceratohyal cartilage) WT + MO2-kdm6a ZDB-PUB-150819-11; (decreased distance ceratohyal cartilage) EKW + MO2-kdm6a ZDB-PUB-180719-8
- kmt2d: (dysplastic) AB + CRISPR14-kmt2d + CRISPR15-kmt2d + CRISPR16-kmt2d ZDB-PUB-240124-10; (decreased distance ceratohyal cartilage) AB + CRISPR14-kmt2d + CRISPR15-kmt2d + CRISPR16-kmt2d ZDB-PUB-240124-10; (decreased distance ceratohyal cartilage) EKW + MO5-kmt2d ZDB-PUB-180719-8; 4 more
- kng1: (truncated) WT + MO1-kng1 ZDB-PUB-140722-17; (distance ethmoid cartilage) WT + MO2-kng1 ZDB-PUB-140722-17; (truncated) WT + MO2-kng1 ZDB-PUB-140722-17; 2 more
- knz: (decreased length) knz<tft78/+> (AB) ZDB-PUB-110119-23
- koi: (chondrocyte neoplastic) koi<tl226d/tl226d> ZDB-PUB-970210-30; (decreased size) koi<tl226d/tl226d> ZDB-PUB-970210-30; (increased thickness) koi<tl226d/tl226d> ZDB-PUB-970210-30
- kras: (hypoplastic) WT + MO3-kras ZDB-PUB-120207-4
- l1camb (L1 cell adhesion molecule, paralog b): (fused with palatoquadrate cartilage) WT + MO2-l1camb ZDB-PUB-101122-3
- lbh: (hypoplastic) WT + MO1-lbh ZDB-PUB-140923-26; (hypoplastic) WT + MO2-lbh ZDB-PUB-140923-26
- lit: (decreased length) lit<m433/m433> (AB) ZDB-PUB-970210-31; (decreased size) lit<m433/m433> (AB) ZDB-PUB-970210-31; (decreased size) lit<m181/m181> (AB) ZDB-PUB-970210-31; 1 more
- ljw: (mislocalised ventrally) ljw<m82/m82> (AB) ZDB-PUB-970210-31
- lmna (lamin A): (alignment palatoquadrate cartilage) WT + MO5-lmna ZDB-PUB-110512-13
- loxl3b: (malformed) WT + MO1-loxl3b ZDB-PUB-110124-1
- lpar1: (chondrocyte increased variability of size) zf678Tg + MO1-lpar1 ZDB-PUB-160324-4; (chondrocyte disorganized) zf678Tg + MO1-lpar1 ZDB-PUB-160324-4; (deformed) AB + MO1-lpar1 ZDB-PUB-160324-4; 2 more
- lrp5: (decreased length) AB + CRISPR3-lrp5 ZDB-PUB-210507-19; (decreased length) lrp5<sa11097/sa11097> (AB) ZDB-PUB-210507-19
- ltbp1: (malformed) TU + MO1-ltbp1 ZDB-PUB-220324-9
- ltv1: (decreased size) ltv1<swu54/swu54> (TU) ZDB-PUB-211026-10
- lyo: (decreased length) lyo<tft69/tft69> (AB) ZDB-PUB-110119-23
- macc1: (decreased size) WT + MO2-macc1 ZDB-PUB-130416-20; (decreased size) WT + MO1-macc1 ZDB-PUB-130416-20
- mafbb: (bent) mafbb<zf3556/zf3556> (AB) ZDB-PUB-210407-42
- marcksa (myristoylated alanine-rich protein kinase C substrate a): (morphology) WT + MO3-marcksa ZDB-PUB-160825-7
- marcksb: (bent) WT + MO3-marcksb ZDB-PUB-160825-7
